Organism: Rattus norvegicus
Source: miEAA, miRBase Cluster precursor

microRNAs (3):
rno-mir-29b-3 rno-mir-3556b-2 rno-mir-29c-2

microRNA set: chr13 113782057 113782672
